GO term: branching involved in lymph vessel morphogenesis
Species: Macaca mulatta
Database: Gene Ontology annotations
Description: The process of the coordinated growth and sprouting of lymph vessels giving rise to the organized lymphatic system.
Identifier: GO:0060854
Parent terms: is a branching morphogenesis of an epithelial tube; part of lymphangiogenesis
Aspect: biological process
Evidence codes: IEA electronic annotation

Genes annotated directly (1):
- TIE1 (tyrosine kinase with immunoglobulin like and EGF like domains 1): involved in, IEA
